prefoldin complex
Aspergillus nidulans FGSC A4, Gene Ontology annotations

A multisubunit chaperone that is capable of delivering unfolded proteins to cytosolic chaperonin, which it acts as a cofactor for. In humans, the complex is a heterohexamer of two PFD-alpha and four PFD-beta type subunits. In Saccharomyces cerevisiae, it also acts in the nucleus to regulate the rate of elongation by RNA polymerase II via a direct effect on histone dynamics.

Identifier: GO:0016272
Parent terms: is a protein-containing complex
Aspect: cellular component
Evidence codes: IBA biological aspect of ancestor; IEA electronic annotation

Genes annotated directly (1):
- ANIA_03673 (putative prefoldin subunit 1): part of, IEA

Genes annotated directly: part of, IBA; IEA (5):
ANIA_00862, ANIA_01205, ANIA_03060, ANIA_04033, ANIA_04602
